Set: PHLDA3
Organism: Homo sapiens
Source: Harmonizome dataset Hub Proteins Protein-Protein Interactions
Set type: hub protein
Association: protein-hub protein associations from aggregated protein-protein interaction data
Measurement: association by data aggregation
pleckstrin homology-like domain, family A, member 3.  (NCBI Entrez Gene Database, 23612)
Link: http://www.ncbi.nlm.nih.gov/gene/23612

Genes (98):
AHSA1, ARCN1, ARL1, ARMC6, ATP5MG, ATP6V1H, ATXN10, BAZ1B, CCAR2, CCDC47, CIAO2B, COPG2, CUL4A, DDX5, DNAAF5, DNAJA3, DNAJB6, DPM1, DYNC1H1, DYNLL1, DYNLRB1, EFTUD2, EHD4, EXOC6, FASTKD2,
GCLM, GCN1, GNL3, HLTF, HNRNPM, IDH3B, IGBP1, IMMT, IPO11, IPO4, LBR, LRPPRC, MAPRE2, MCM5, MMS19, MRPS10, MRPS16, MTHFD1L, MYO1A, MYO1C, MYO1D, NCAPG2, NDUFA6, NME3, NOC2L,
NTRK1, NUBP2, NUP205, NUP93, PDCD6IP, PDXDC1, PHLDA3, POLR1C, PRPF6, QARS, RAB5IF, RARS2, RFC2, RFC3, RFXANK, RPL38, RPN2, RUNX1-IT1, S100A9, SAAL1, SAMHD1, SEC63, SF3B6, SFXN1, SLC25A12,
SLC3A2, SMAP1, SMC4, SNRPF, SRPRB, SSR3, SSR4, TFB2M, TMEM11, TMEM33, TNPO3, TOMM22, TRIO, TTC27, TUBGCP4, UFL1, UNC45A, UQCC3, VAMP7, WWC3, XPO4, XPO5, ZW10
